Elevated expression in MGE interneuron (brain cell type)
Homo sapiens, Human Protein Atlas

Genes (90):
- ABTB3 (ankyrin repeat and BTB domain containing 3): (cell type enhanced, 457.8 nCPM)
- ADAMTS17 (ADAM metallopeptidase with thrombospondin type 1 motif 17): (cell type enhanced, 306.0 nCPM)
- ADRA1D (adrenoceptor alpha 1D): (group enriched, 5.0 nCPM)
- ANKRD55 (ankyrin repeat domain 55): (group enriched, 132.2 nCPM)
- ARX (aristaless related homeobox): (cell type enhanced, 113.7 nCPM)
- CALB1 (calbindin 1): (group enriched, 35.5 nCPM)
- CDH9 (cadherin 9): (cell type enhanced, 1041.3 nCPM)
- CFHR1 (complement factor H related 1): (cell type enhanced, 1.2 nCPM)
- CFHR4 (complement factor H related 4): (cell type enhanced, 1.9 nCPM)
- CNTNAP3 (contactin associated protein family member 3): (cell type enhanced, 128.6 nCPM)
- CORT (cortistatin): (cell type enhanced, 67.7 nCPM)
- CRHBP (corticotropin releasing hormone binding protein): (group enriched, 94.7 nCPM)
- CYP26A1 (cytochrome P450 family 26 subfamily A member 1): (group enriched, 8.0 nCPM)
- DEPDC1 (DEP domain containing 1): (cell type enhanced, 5.6 nCPM)
- DLX1 (distal-less homeobox 1): (cell type enhanced, 42.4 nCPM)
- DLX2 (distal-less homeobox 2): (cell type enhanced, 10.6 nCPM)
- DLX5 (distal-less homeobox 5): (cell type enhanced, 13.1 nCPM)
- DLX6 (distal-less homeobox 6): (group enriched, 12.1 nCPM)
- ELAVL2 (ELAV like RNA binding protein 2): (cell type enhanced, 708.9 nCPM)
- ELFN1 (extracellular leucine rich repeat and fibronectin type III domain containing 1): (cell type enhanced, 52.0 nCPM)
- EPHB6 (EPH receptor B6): (cell type enhanced, 104.9 nCPM)
- ERBB4 (erb-b2 receptor tyrosine kinase 4): (cell type enhanced, 8483.6 nCPM)
- F2RL2 (coagulation factor II thrombin receptor like 2): (group enriched, 1.5 nCPM)
- FBXO40 (F-box protein 40): (cell type enhanced, 8.2 nCPM)
- FLT3 (fms related receptor tyrosine kinase 3): (cell type enhanced, 94.6 nCPM)
- GAD1 (glutamate decarboxylase 1): (cell type enhanced, 554.5 nCPM)
- GAD2 (glutamate decarboxylase 2): (group enriched, 455.0 nCPM)
- GJD2 (gap junction protein delta 2): (cell type enhanced, 9.7 nCPM)
- GPR83 (G protein-coupled receptor 83): (cell type enhanced, 24.5 nCPM)
- GRIK1 (glutamate ionotropic receptor kainate type subunit 1): (cell type enhanced, 3708.2 nCPM)
- GRIK3 (glutamate ionotropic receptor kainate type subunit 3): (cell type enhanced, 365.1 nCPM)
- GRIN3A (glutamate ionotropic receptor NMDA type subunit 3A): (cell type enhanced, 314.1 nCPM)
- GRIP1 (glutamate receptor interacting protein 1): (cell type enhanced, 2856.6 nCPM)
- GRIP2 (glutamate receptor interacting protein 2): (cell type enhanced, 143.5 nCPM)
- GRXCR2 (glutaredoxin and cysteine rich domain containing 2): (cell type enhanced, 2.1 nCPM)
- HGF (hepatocyte growth factor): (cell type enhanced, 71.7 nCPM)
- HSPB3 (heat shock protein family B (small) member 3): (cell type enhanced, 9.0 nCPM)
- HUNK (hormonally up-regulated Neu-associated kinase): (cell type enhanced, 145.7 nCPM)
- IGF1 (insulin like growth factor 1): (group enriched, 160.0 nCPM)
- KCNC2 (potassium voltage-gated channel subfamily C member 2): (cell type enhanced, 1938.6 nCPM)
- KCNJ5 (potassium inwardly rectifying channel subfamily J member 5): (group enriched, 8.5 nCPM)
- KCNS3 (potassium voltage-gated channel modifier subfamily S member 3): (cell type enhanced, 103.0 nCPM)
- KIAA1217 (KIAA1217): (cell type enhanced, 3064.5 nCPM)
- KIF26B (kinesin family member 26B): (cell type enhanced, 774.3 nCPM)
- KLHL14 (kelch like family member 14): (cell type enhanced, 14.4 nCPM)
- LGI2 (leucine rich repeat LGI family member 2): (cell type enhanced, 49.3 nCPM)
- LHX6 (LIM homeobox 6): (cell type enhanced, 127.5 nCPM)
- LRP8 (LDL receptor related protein 8): (cell type enhanced, 249.9 nCPM)
- MAFB (MAF bZIP transcription factor B): (group enriched, 48.1 nCPM)
- MEPE (matrix extracellular phosphoglycoprotein): (group enriched, 19.9 nCPM)
- MYO5B (myosin VB): (cell type enhanced, 209.9 nCPM)
- NKX6-3 (NK6 homeobox 3): (cell type enhanced, 2.4 nCPM)
- NMU (neuromedin U): (group enriched, 38.6 nCPM)
- NPAS1 (neuronal PAS domain protein 1): (cell type enhanced, 34.4 nCPM)
- NXPH1 (neurexophilin 1): (cell type enhanced, 3093.5 nCPM)
- NXPH2 (neurexophilin 2): (group enriched, 187.7 nCPM)
- OPRD1 (opioid receptor delta 1): (cell type enhanced, 72.6 nCPM)
- OSTN (osteocrin): (cell type enhanced, 26.6 nCPM)
- PCARE (photoreceptor cilium actin regulator): (cell type enhanced, 1.4 nCPM)
- PCP4L1 (Purkinje cell protein 4 like 1): (group enriched, 28.5 nCPM)
- PDCL2 (phosducin like 2): (cell type enhanced, 8.6 nCPM)
- PNOC (prepronociceptin): (cell type enhanced, 71.0 nCPM)
- PRDM1 (PR/SET domain 1): (cell type enhanced, 61.7 nCPM)
- PRLHR (prolactin releasing hormone receptor): (cell type enhanced, 11.2 nCPM)
- PRRT4 (proline rich transmembrane protein 4): (cell type enhanced, 17.1 nCPM)
- PTCHD4 (patched domain containing 4): (cell type enhanced, 608.5 nCPM)
- RAB3B (RAB3B, member RAS oncogene family): (cell type enhanced, 148.3 nCPM)
- RSPO2 (R-spondin 2): (cell type enhanced, 154.3 nCPM)
- SATB1 (SATB homeobox 1): (cell type enhanced, 475.5 nCPM)
- SCARA5 (scavenger receptor class A member 5): (group enriched, 24.1 nCPM)
- SIAH3 (siah E3 ubiquitin protein ligase family member 3): (cell type enhanced, 103.5 nCPM)
- SLC26A4 (solute carrier family 26 member 4): (cell type enhanced, 108.7 nCPM)
- SLC27A6 (solute carrier family 27 member 6): (group enriched, 88.9 nCPM)
- SLC32A1 (solute carrier family 32 member 1): (group enriched, 33.5 nCPM)
- SLC9A4 (solute carrier family 9 member A4): (cell type enhanced, 1.3 nCPM)
- SLIT2 (slit guidance ligand 2): (cell type enhanced, 1400.0 nCPM)
- SP9 (Sp9 transcription factor): (cell type enhanced, 12.3 nCPM)
- SPMIP7 (sperm microtubule inner protein 7): (cell type enhanced, 4.4 nCPM)
- SPOCK3 (SPARC (osteonectin), cwcv and kazal like domains proteoglycan 3): (cell type enhanced, 2247.9 nCPM)
- SST (somatostatin): (group enriched, 666.5 nCPM)
- ST8SIA4 (ST8 alpha-N-acetyl-neuraminide alpha-2,8-sialyltransferase 4): (cell type enhanced, 224.1 nCPM)
- SYTL5 (synaptotagmin like 5): (cell type enhanced, 143.1 nCPM)
- TAC1 (tachykinin precursor 1): (group enriched, 371.5 nCPM)
- TAC3 (tachykinin precursor 3): (cell type enhanced, 38.6 nCPM)
- TCIM (transcriptional and immune response regulator): (cell type enhanced, 32.8 nCPM)
- TMEM221 (transmembrane protein 221): (cell type enhanced, 14.7 nCPM)
- TNFSF15 (TNF superfamily member 15): (cell type enhanced, 5.9 nCPM)
- VAX1 (ventral anterior homeobox 1): (cell type enhanced, 14.7 nCPM)
- WIF1 (Wnt inhibitory factor 1): (cell type enhanced, 65.9 nCPM)
- WNT16 (Wnt family member 16): (group enriched, 23.1 nCPM)
